Organism: Homo sapiens
Source: ChEA3 tissue library, pancreas
Content: genes co-expressed with the factor in samples of this tissue

Co-expressed genes (300):
ZNF525, ZNF329, ZNF28, ZNF761, ZNF124, ZNF765, ZNF543, ZNF418, ZNF347, WNK3, RIMBP3C, ZNF570, H4C5, ZNF268, ZNF850, TULP4, ZNF548, ZNF468, ZNF844, ZNF557, TOR1AIP2, SYDE2, H2BC8, SENP5, HACE1,
ZNF625, STXBP4, MGA, ZNF701, LIN7C, CEP97, ZNF264, ZNF426, ZNF460, NBAS, ZNF551, IRGQ, KANSL1L, ZNF518B, ZDBF2, CTD-2554C21.2, ZNF549, BMPR1A, ZNF808, PAFAH1B2, ZNF644, ZBTB10, RNF152, FAM169A, ARHGAP5,
TTN, NT5DC3, ZBTB37, CTD-2245F17.3, ZNF417, ZNF788P, MIB1, ZNF451, ARHGAP28, SACK1F, ZNF486, B3GALT1, UNC13C, ZNF626, ZSCAN2, ZNF620, BIRC6, POMK, PUS7L, CCDC141, ZNF614, ZNF816, ZNF100, SMU1, ZNF483,
GRM8, ZNF669, N4BP2, METTL6, ZNF772, ZNF845, ZNF675, ZSCAN29, RPP14, ZNF776, ICE2, ZNF431, ZNF527, USP46, ZNF320, DCTN5, ZFP30, ULK4, RO60, MAP3K4, H4C16, ZNF660, ZNF677, ZZZ3, UBE3A,
EPB41L5, SLC9A7, KLHL11, HAUS2, ZFP42, ZNF611, PCDHAC1, ZNF439, GDAP2, TOGARAM1, ACVR2B, PPP1R9A, ZNF445, ADGRV1, ARMH4, CACUL1, SPATA7, PPIP5K2, PLCG2, COL19A1, MMP16, DNAJC10, AGO1, HAPSTR1, SLC60A2,
ZBED6, LGSN, H2BC18, ZNF35, ZNF419, VTI1A, INIP, MDM2, ITPRID1, CAMK2D, SDE2, TPM3P9, FGGY, DNAL1, ASB4, ZNF528, COX18, ZNF587B, UGGT2, ZNF714, ZNF726, SP4, ZFP14, ZNF606, RP1-34B20.21,
CAND1, ZNF229, ENPP1, RGPD8, MYO9A, RAB33B, PGM3, H2BC6, CLCC1, ZNF160, PIK3R3, ZYG11B, ZNF470, WSCD1, ATP6V0A2, ZNF544, EVI5, PALS2, CLASP2, ZNF253, DMXL1, MEIOC, LRRC49, KLB, AGO3,
SMAD2, DIS3L, ZNF490, ZNF101, OR4E1, DPY19L3, AC006499.6, ZNF3, RP11-111M22.2, MPHOSPH9, IBTK, ALDH6A1, IL6RP1, PHTF1, ANKS1B, ASCC3, ZNF134, FEM1A, TTC6, DOCK1, LRP2, XKR4, NOCT, FLVCR1, PANK3,
IPO5P1, RP11-366M4.19, TRPM7, ANKRD36BP2, ZNF805, R3HDM2P1, ZBTB8B, USP33, ZNF649, XIAP, CNKSR3, ZNF225, SESN3, H4C4, ZNF382, SGK3, SLF2, TRO, UBR1, CYP1A2, LIMD1, H3C13, GLB1L3, PCDH17, DSEL,
NDUFS1, ZNF121, OTUD7B, ELF2, ZNF773, PTPRD, SLC7A14, TP53BP1, DENND2C, PPP4R2, TET1, BRWD1, ZFAND4, ZNF682, SLC25A51, TBC1D12, RP11-497H16.5, ZNF286A, SLC22A6, INPP5F, PPM1K, MAS1, ZNF836, LIPG, ZNF616,
ZNF829, SETX, CCDC30, ZNF136, NRSN1, RBSN, ZNF250, KCNK10, TRIM71, HACD3, PCDHA9, ACOX1, SPATA17, FREM3, HUNK, PLEKHD1, ZNF793, MOBP, RP5-1128N12.2, NAPG, ZMYM2, EXOC8, DDX6, ZNF665, TMEM192,
PBRM1, GTF2IP7, SLC30A4, PHACTR2, H4C14, OR2A5, KIF6, B4GALNT2, H2AC12, GPALPP1, RP11-41L14.1, RNFT2, DDHD1, PXYLP1, PPEF2, H1-4, PTK2, CNGB1, ACSL6, CDH7, METTL25, ZNF542P, ZNF491, RP11-275A14.1, ZNF778

Transcription factor: ZNF813 (zinc finger protein 813)
